Nerve Degeneration
Homo sapiens, Rat Genome Database disease ontology annotations

Loss of functional activity and trophic degeneration of nerve axons and their terminal arborizations following the destruction of their cells of origin or interruption of their continuity with these cells. The pathology is characteristic of neurodegenerative diseases. Often the process of nerve degeneration is studied in research on neuroanatomical localization and correlation of the neurophysiology of neural pathways.

Identifier: DOID:9002955
Synonyms: Nerve Degenerations; Neuron Degeneration; Neuron Degenerations
Parent terms: is a Pathologic Processes
Child terms with annotated genes: Wallerian Degeneration (25); Thiamine Metabolism Dysfunction Syndrome 4 (Bilateral Striatal Degeneration and Progressive Polyneuropathy Type) (1); Skeletal Dysplasia And Progressive Central Nervous System Degeneration, Lethal (1); Retrograde Degeneration (4); Striatal Degeneration, Autosomal Dominant (2); Subacute Combined Degeneration (2)
Evidence codes: EXP inferred from experiment; IDA direct assay; ISO sequence orthology

Genes annotated directly (106):
- ADORA1 (adenosine A1 receptor): EXP from CTD PMID:23437309
- ADRA1B (adrenoceptor alpha 1B): EXP from CTD PMID:12871582
- AGTPBP1 (ATP/GTP binding carboxypeptidase 1): EXP from CTD PMID:16952463
- ANGPT1 (angiopoietin 1): EXP from CTD PMID:30476904
- ANK2 (ankyrin 2): ISO PMID:12949909
- APLP2 (amyloid beta precursor like protein 2): EXP from CTD PMID:11784781
- APOE (apolipoprotein E): EXP from CTD PMID:19522546
- APP (amyloid beta precursor protein): EXP from CTD PMID:11784781
- ARG2 (arginase 2): EXP from CTD PMID:30618589
- ATP13A2 (ATPase cation transporting 13A2): EXP from CTD PMID:22847264
- ATRN (attractin): EXP from CTD PMID:16860906
- ATXN3 (ataxin 3): EXP from CTD PMID:9635424
- BAK1 (BCL2 antagonist/killer 1): EXP from CTD PMID:19740541
- BAX (BCL2 associated X, apoptosis regulator): EXP from CTD PMID:20385067
- BCL2 (BCL2 apoptosis regulator): EXP from CTD PMID:11146106
- BDNF (brain derived neurotrophic factor): EXP from CTD PMID:15372491; ISO PMID:18313855
- BECN1 (beclin 1): ISO PMID:21436843
- C9orf72 (C9orf72-SMCR8 complex subunit): EXP from CTD PMID:33661518
- CASP3 (caspase 3): EXP from CTD PMID:14999069
- CD4 (CD4 molecule): EXP from CTD PMID:9546790
- CD44 (CD44 molecule (IN blood group)): EXP from CTD PMID:15191797
- CD9 (CD9 molecule): EXP from CTD PMID:19522546
- CDH1 (cadherin 1): EXP from CTD PMID:12387456
- CDH2 (cadherin 2): EXP from CTD PMID:12387456
- CDK5R1 (cyclin dependent kinase 5 regulatory subunit 1): EXP from CTD PMID:17581637
- CDKN1A (cyclin dependent kinase inhibitor 1A): EXP from CTD PMID:40852845
- CHRNA7 (cholinergic receptor nicotinic alpha 7 subunit): EXP from CTD PMID:21715663
- CHRNB2 (cholinergic receptor nicotinic beta 2 subunit): EXP from CTD PMID:21715663
- CNR1 (cannabinoid receptor 1): EXP from CTD PMID:11517236; ISO PMID:18313855
- CNTF (ciliary neurotrophic factor): EXP from CTD PMID:15372491
- CP (ceruloplasmin): EXP from CTD PMID:18804145
- CTNNB1 (catenin beta 1): EXP from CTD PMID:12387456
- DAG1 (dystroglycan 1): ISO PMID:16228655
- DDC (dopa decarboxylase): EXP from CTD PMID:19522546
- DDIT4 (DNA damage inducible transcript 4): EXP from CTD PMID:17005863
- EEF1A2 (eukaryotic translation elongation factor 1 alpha 2): ISO PMID:8750861
- EIF2S1 (eukaryotic translation initiation factor 2 subunit alpha): EXP from CTD PMID:16492139
- EPO (erythropoietin): EXP from CTD PMID:17010629
- EPOR (erythropoietin receptor): EXP from CTD PMID:19497871
- ETS2 (ETS proto-oncogene 2, transcription factor): EXP from CTD PMID:19522546
- F2 (coagulation factor II, thrombin): EXP from CTD PMID:19969022
- FGF2 (fibroblast growth factor 2): EXP from CTD PMID:10203697
- GHRL (ghrelin and obestatin prepropeptide): EXP from CTD PMID:19429016
- GRIN2D (glutamate ionotropic receptor NMDA type subunit 2D): EXP from CTD PMID:19911010
- GRM4 (glutamate metabotropic receptor 4): EXP from CTD PMID:17446080
- GRN (granulin precursor): EXP from CTD PMID:21820214
- HOTAIR (HOX transcript antisense RNA): EXP from CTD PMID:32968928
- HSPA5 (heat shock protein family A (Hsp70) member 5): ISO PMID:21436843
- IFNG (interferon gamma): EXP from CTD PMID:15153526
- IGF1 (insulin like growth factor 1): EXP from CTD PMID:10203697
- IGF2 (insulin like growth factor 2): EXP from CTD PMID:24667322
- ITGAM (integrin subunit alpha M): EXP from CTD PMID:32375810
- KCNJ4 (potassium inwardly rectifying channel subfamily J member 4): EXP from CTD PMID:18619942
- KCNJ6 (potassium inwardly rectifying channel subfamily J member 6): EXP from CTD PMID:15256069
- LAMC1 (laminin subunit gamma 1): EXP from CTD PMID:30476904
- LEP (leptin): EXP from CTD PMID:17993459
- LRP8 (LDL receptor related protein 8): EXP from CTD PMID:18172410
- LRRK2 (leucine rich repeat kinase 2): EXP from CTD PMID:19741132
- MAP1LC3A (microtubule associated protein 1 light chain 3 alpha): ISO PMID:21436843
- MAPK1 (mitogen-activated protein kinase 1): EXP from CTD PMID:19911010
- MAPK3 (mitogen-activated protein kinase 3): EXP from CTD PMID:19911010
- MIR204 (microRNA 204): EXP from CTD PMID:36177783
- MPZ (myelin protein zero): EXP from CTD PMID:16676325
- MT1X (metallothionein 1X): ISO from CTD PMID:11835189
- MT2A (metallothionein 2A): ISO from CTD PMID:11835189
- NGF (nerve growth factor): EXP from CTD PMID:22666365
- NGFR (nerve growth factor receptor): EXP from CTD PMID:10436046
- NOS1 (nitric oxide synthase 1): EXP from CTD PMID:10791088
- NRG1 (neuregulin 1): ISO PMID:28059646
- NTF3 (neurotrophin 3): EXP from CTD PMID:8921280
- NTF4 (neurotrophin 4): EXP from CTD PMID:8921280; ISO from CTD PMID:8921280
- OGG1 (8-oxoguanine DNA glycosylase): EXP from CTD PMID:26629949
- OTC (ornithine transcarbamylase): EXP from CTD PMID:24161480
- OTX2 (orthodenticle homeobox 2): EXP from CTD PMID:20573704
- PANK1 (pantothenate kinase 1): EXP from CTD PMID:35589691
- PANK2 (pantothenate kinase 2): EXP from CTD PMID:20493851
- PARK7 (Parkinsonism associated deglycase): EXP from CTD PMID:29649621
- PINK1 (PTEN induced kinase 1): EXP from CTD PMID:24161480
- PLAT (plasminogen activator, tissue type): EXP from CTD PMID:19911010
- PPARG (peroxisome proliferator activated receptor gamma): EXP from CTD PMID:18289512
- PRKN (parkin RBR E3 ubiquitin protein ligase): EXP from CTD PMID:17687034
- PSEN1 (presenilin 1): EXP from CTD PMID:19522546
- PTPN5 (protein tyrosine phosphatase non-receptor type 5): EXP from CTD PMID:17360923
- SELENOP (selenoprotein P): EXP from CTD PMID:18172410
- SIRT1 (sirtuin 1): EXP from CTD PMID:17581637
- SLC18A2 (solute carrier family 18 member A2): EXP from CTD PMID:18643795
- SLC1A1 (solute carrier family 1 member 1): EXP from CTD PMID:28703795
- SLC1A2 (solute carrier family 1 member 2): EXP from CTD PMID:22645130
- SLC6A3 (solute carrier family 6 member 3): EXP from CTD PMID:12871582
- SNCA (synuclein alpha): EXP from CTD PMID:21039522
- SNCG (synuclein gamma): ISO PMID:19246516
- SOD1 (superoxide dismutase 1): EXP from CTD PMID:17581637
- SOD2 (superoxide dismutase 2): EXP from CTD PMID:11146106
- TF (transferrin): resistance, ISO PMID:17010319
- TFEB (transcription factor EB): EXP from CTD PMID:34562559
- TGFA (transforming growth factor alpha): EXP from CTD PMID:9263032
- TH (tyrosine hydroxylase): EXP from CTD PMID:12871582
- TIGAR (TP53 induced glycolysis regulatory phosphatase): EXP from CTD PMID:33359019
- TNF (tumor necrosis factor): EXP from CTD PMID:15153526
- TSC2 (TSC complex subunit 2): EXP from CTD PMID:21419848
- UCHL3 (ubiquitin C-terminal hydrolase L3): ISO PMID:11555633
- VEGFA (vascular endothelial growth factor A): treatment, IDA PMID:26201024
- VPS54 (VPS54 subunit of GARP complex): EXP from CTD PMID:19693665
- XDH (xanthine dehydrogenase): EXP from CTD PMID:9147382
- ZMAT3 (zinc finger matrin-type 3): EXP from CTD PMID:17234339
- ZNF274 (zinc finger protein 274): ISO from CTD PMID:18815271

Further genes annotated to more specific terms (32):
NPY1R, RXRA, TIMP3, SLC25A19, UBE4B, PLA2G6, NF1, PLA2G4A, TGFB2, NMNAT1, PGF, CD40, TIMP2, PDE8B, ERBB3, ERBB2, TLR4, SRSF3, TRPV4, MAG, IL18, CCAR2, NEFM, NEFL, FCGR2A,
PDE10A, NTRK1, NEFH, TGFB1, C1QB, CD40LG, TLR2
